Organism: Mus musculus
Source: Enrichr library Allen Brain Atlas
Set type: genes expressed above or below the brain average in a brain structure
Resource: http://www.brain-map.org/

Up-regulated or higher (301):
Hectd3 Paqr6 Rcan3 Prkra Timm17b C19ORF44 Pdcl2 Glra2 Cd83 Odad2 Tmem41a Ebf3 Tmx1 C1ORF189 Rac3 Rpl12 Mmp27 Cldn7 Cd46 Maoa Crip3 Gjd3 Cbln4 Ftmt Mvk
Csta1 Ccdc78 Tsr2 Marchf8 Slc6a2 Panx1 Asl Igdcc4 C20ORF96 Baiap3 Rps8 Rimklb Mageb5 C9ORF117 Rps28 Trim66 Cfap100 Invs Ibsp Map3k2 Mafk Washc4 Sc5d Gpc5 Aff4
Hs6st2 Ngfr Slc10a4 Pax5 Dnpep S100a10 Abcb10 Tm4sf1 Grb10 Mastl Foxj1 Cubn Ston2 Sncg Itgad Jag2 Ccdc17 Fam120c Fam184a Polr2m Fam149a Spata18 Rab9b Tmx4 Tubgcp3
Aida Ttc16 Hsf5 Slc6a4 Cdhr4 Tmem117 Rgs2 Podxl2 Htr1b Ralyl Ttll8 Grem2 Slc18a3 Nova1 Acly Lhx4 Cdc7 Ptpn11 Ddc Dnhd1 Cygb Hmgcll1 Esr2 Nbr1 Rpl37a
Abat Lrrc46 Wdpcp Ttc21a Tph2 En1 Spag11b Vma12 Eef1e1 Slc17a8 Slc18a2 Pafah1b3 Tekt1 Mybph Cbfb Ppil6 Maged2 Ca9 Mecp2 Crygb Slc7a7 Lrrtm2 Sfxn1 Ebf4 Dll1
Galm KIAA1024L Agr3 Eml2 Icmt Gyg1 Psme2 Sod1 Maob Pcdhac1 Cbln3 Uap1l1 Gpr101 Drc11 Shmt2 Itga8 Scrt2 Fen1 Setd4 Ugt2a2 Fbxo3 Cntln Agpat4 Rps17 Styxl2
Pdcl3 Hspe1 Ube2v2 Klk10 Ubxn10 Fxyd6 G6pc3 Enkur Tmem212 Chat Col1a2 Pgrmc2 Lhx1 Rwdd2a Fgfr1 Exd1 Crybb2 Ccl28 Egflam Scg2 Cthrc1 Lrrc36 Rnh1 Smad9 Casp9
Ampd2 Gnai2 Dach1 Plce1 Nenf As3mt Nol7 Ate1 Chst8 Lrrc43 Npas1 Clcnkb Hdac6 Donson Ankrd24 Ghdc Dnai3 Rab34 Rps11 Lipt1 Pcdhac2 C2ORF40 Tns1 Bscl2 Cxcl2
Slc5a7 Plcxd3 Il1r1 Pcdhgc4 Corin S100a9 Lpin1 Trappc4 Wnt2 Oprl1 Capsl Ak7 Hexim2 ZNF358 Saxo4 Fam47c C12ORF43 Poglut1 Clcn5 Got1l1 Phlpp2 Cgref1 Ttll10 Ndufa6 Ppil3
Zcwpw1 Ubfd1 Cdh22 Tspan6 Ncam1 Pkia Mnx1 Prmt2 Sh2d7 Carmil3 Pgm1 Irx4 Phb1 Slc22a3 Calcr Ppl Rtkn2 Haus4 Ppef1 S100a13 Hcrtr1 Arhgef15 Tm2d3 Asb4 Gsto2
Uck1 Nt5c1a Zcchc12 Dgcr2 Amigo2 ZNF773 Cul4b Paip2b Tmem176b Slc9a6 Mapk15 C19ORF40 Sema4g Klhl14 Rdm1 Ptov1 Ttc12 Gabrq Pak4 Rgs17 C8g Trim36 Spag16 Hfm1 Rrm2b
Gtpbp4 Peg10 Vat1 Zfp182 Chaf1b Wwp2 Il12a Disp1 Ubqln2 Cacna2d2 Stbd1 Pcsk6 Chrna5 Batf Tbc1d9b Rit2 Ptger2 Lpcat1 Ccdc180 Gch1 Nsmaf Usp39 Pik3c2a Krtdap Ece2
Catsperg2

Down-regulated or lower (300):
Abca12, Acmsd, Acot8, Actn4, Acvr1c, Adam21, Adamts15, Adamts18, Adi1, Adm, Alpi, Ankrd2, Ankrd22, Anxa13, Aoc3, Apof, Arf6, Arhgap10, Arhgap30, Arl14, Arl15, Atad2, Atg10, Atp10b, Atp6v0a4,
Aup1, Axin2, Baiap2l1, Bcl2l10, Bcl7c, Bspry, C10ORF62, C11ORF24, C11ORF91, C14ORF39, C14ORF79, C19ORF25, C1qtnf7, C2, C3ORF30, C6ORF15, C9ORF152, Cabp2, Calhm4, Carm1, Ccdc14, Cchcr1, Ccl22, Ccn2, Ccr5,
Ccrl2, Ccs, Cd5, Cd96, Cdk19, Cfd, Ciao3, Cinp, Clca2, Cldn6, Cnksr1, Col4a4, Comt, Cox16, Cox7a1, Crip1, Crispld1, Csrnp2, Cstf2t, Ctsk, Cuzd1, Cwf19l1, Cybrd1, CYP3A5, Cyth2,
Dapl1, DAZ2, Dcbld1, Dctpp1, Ddah2, DEFB116, Degs2, Dennd10, Hrh2, Dnajb11, Dnajc16, Dpm3, Dppa4, Dpt, Ebp, Edaradd, Eefsec, Eepd1, Efcab7, Ehd2, Eif4ebp2, F10, Fahd1, Fam171a2, Fam76b,
Fancb, Fance, Farp2, Fars2, Fbln1, Fbp2, Fbxo6, Fbxo8, Fgb, Fgfbp1, Fgl1, Foxf1, Foxr1, Frzb, Fscn3, Fxyd5, G2e3, Gask1a, Gcat, Gdf9, Gfpt2, Gpbar1, Gpr15, Gpx6, Grap2,
Gsx2, Gtf3c5, Habp2, Haus1, Hgfac, Hoga1, Homer2, Hoxd13, Hrh4, Hs1bp3, Hsd3b7, Htr3a, Htr6, Hyal3, Igfbp6, Il17re, Il2rb, Il34, Il5, Il6ra, Inhbc, Inmt, Isx, Itgae, Itk,
Jmjd8, Kera, Klf10, Krt8, Lair1, Lca5l, Ldoc1, Lect2, Lrp10, Lyg1, Lyrm2, Lyzl1, Maml3, Matn1, Matn2, Mbl2, Mbtps2, Mcee, Med26, Med6, Meltf, Mettl6, Mgst1, Mkrn1, Mmp19,
MMP23B, Mpg, Mpo, Mpzl2, Mrgprx2, Mrgprx3-ps, Mrpl14, Ms4a2, Pip, Mst1r, Mtr, Mybpc2, Nanp, Napepld, Ndc80, Ndst2, Neurl4, Nmt2, Nol3, Npbwr1, Nt5c, Nup43, Nxnl1, Obscn, Or11h6,
Or4d5, Osbpl6, Otoa, Pcdha7, Pcif1, Pear1, Pfas, Pfn4, Pgk2, Pheta2, Pkhd1, Pkn2, Polr3f, Prdm9, Prkab1, Prr5, Prss23, Ptges3l, Pxk, Rab27a, Rangrf, Rbp1, Rc3h1, Rcc1l, Reep6,
Rfc4, Rfesd, Rilpl2, Rin2, Rnf144b, Rpl3l, Rtn4rl1, Rybp, Sds, Sec16b, Sectm1b, Serp1, Serpina10, Sh2d4b, Slamf7, Slc44a3, Smc5, Smurf2, Socs6, Spata1, Spata22, Sptlc3, Srsf11, Stk3, Sult1b1,
Sult1c2, Surf6, Sycn, Syde2, Syt5, Tagln2, Tapbpl, Tbx10, Tcl1, Tdrd3, Tiam2, Ticam1, Tlr6, Tm4sf4, Tmem181a, Tmem196, Tmem53, Tmprss11f, Tnfrsf25, Top3b, Tox3, Tram2, Trdn, Trib3, Tssk2,
Tssk3, Tssk4, Ttl, Twf2, UGT1A3, Ugt2a3, UGT2B10, Vps13c, Vps16, Vps37c, Wdr86, Wee2, Yap1, Yipf7, Zbtb35, Zdhhc4, Zdhhc6, Zfp507, Zfp69, Zfp770, Zfpl1, ZNF362, ZNF613, ZNF627, Zscan20

Gene list: periventricular stratum of isLim
